Organism: Homo sapiens
Source: Harmonizome dataset GO Cellular Component Annotations 2025
Set type: cellular component
Association: gene-cellular component associations from curated gene annotations
Measurement: association by literature curation

Genes (9):
ACAN BCAN HAPLN1 HAPLN2 HAPLN3 HAPLN4 NCAN TNR VCAN

Gene set: perineuronal net
A dense extracellular matrix (ECM) structure that forms around many neuronal cell bodies and dendrites late in development and is responsible for synaptic stabilization in the adult brain. (Gene Ontology, GO_0072534)
Link: http://amigo.geneontology.org/amigo/term/GO:0072534
